Phenotype: oocyte stage V
Species: Danio rerio
Database: ZFIN single-gene phenotypes, by affected structure or process
Description: Oocyte part of stage V ovarian follicle.
Identifier: ZFA:0001569
Synonyms: mature egg; unactivated egg
Parent terms: is a oocyte
Aspect: zebrafish anatomy

Genes whose perturbation gives this phenotype (9):
- gper1 (G protein-coupled estrogen receptor 1): (decreased amount) gper1<ecu18/ecu18> (AB) ZDB-PUB-210402-2
- ddx5 (DEAD-box helicase 5): (decreased amount) ddx5<uy210/uy210> ZDB-PUB-200904-3
- pgr (progesterone receptor): (immobile) pgr<ecu3/ecu3> (TU) ZDB-PUB-150409-2; (immobile) pgr<ecu1/ecu1> (TU) ZDB-PUB-150409-2; (non-functional) pgr<ecu2/ecu2> (TU) ZDB-PUB-150409-2; 3 more
- cyp11c1 (cytochrome P450, family 11, subfamily C, polypeptide 1): (decreased amount) cyp11c1<ihb284/ihb284> (AB) ZDB-PUB-200403-205
- hwa (huluwa): (decreased amount) hwa<tsu01sm> ZDB-PUB-181127-52
- epg5 (ectopic P-granules 5 autophagy tethering factor): (decreased amount) epg5<ia31/ia31> ZDB-PUB-190227-20
- nedd8 (NEDD8 ubiquitin like modifier): (decreased amount) nedd8<ihb1227/ihb1227> ZDB-PUB-201002-170
- pgrmc1 (progesterone receptor membrane component 1): (decreased amount) pgrmc1<ecu4/ecu4> ZDB-PUB-181016-9
- ybx1 (Y box binding protein 1): (proteolysis decreased occurrence) ybx1<tsu3d5i/tsu3d5i> (TU) ZDB-PUB-180824-2; (immature) ybx1<tsu3d5i/tsu3d5i> (TU) ZDB-PUB-180824-2; (opaque) ybx1<tsu3d5i/tsu3d5i> (TU) ZDB-PUB-180824-2; 1 more
